cortical cytoskeleton (GO:0030863)
Caenorhabditis elegans, WormEnrichr library Coexpression Predicted GO Cellular Component 2018

Set type: genes predicted for the term from their co-expression with genes already linked to it

Genes (129):
afd-1, alg-1, apl-1, asd-2, atf-2, atf-8, B0198.3, bam-2, blmp-1, C56G2.4, cam-1, cdh-3, ceh-20, ceh-22, ceh-34, ceh-44, ceh-48, ceh-88, chtb-2, cnt-2, coh-1, daf-19, daf-6, dex-1, din-1,
dlg-1, dma-1, dpy-21, dpy-7, dre-1, dsh-1, dyf-11, dyf-7, ebax-1, efn-4, egl-30, egl-46, elf-1, elp-1, elt-6, eor-2, eya-1, F47G4.4, fmi-1, fox-1, frm-2, ftt-2, gldi-4, grdn-1, hbl-1,
hlb-1, hmp-1, hmr-1, hpk-1, jac-1, jkk-1, jmjd-3.1, kin-32, klc-2, klp-11, ldb-1, let-526, lev-8, lin-10, lin-39, lit-1, magi-1, mbk-2, mec-8, mig-2, nono-1, nsy-4, osm-6, pat-9, plx-2,
pros-1, ptp-1, ptr-25, ptrn-1, R09E10.5, rabr-1, rhgf-2, rnt-1, sax-3, sdpn-1, sel-12, sel-7, sfrp-1, sma-1, smp-1, snx-27, somi-1, sor-1, sqt-3, sup-12, sup-37, swan-2, syd-2, syd-9, syg-1,
syg-2, T15B12.1, tbb-4, tbx-2, ten-1, tmd-2, tsp-11, tsp-17, tsp-20, tth-1, ttx-1, twf-2, twk-11, twk-31, unc-115, unc-120, unc-3, unc-5, unc-6, unc-73, unc-97, vab-1, vab-2, vab-3, wrk-1,
Y105E8B.9, zag-1, zfh-2, zfp-3
